Organism: Gallus gallus
Source: Gene Ontology annotations
Aspect: biological process
Evidence codes: IBA biological aspect of ancestor

Genes annotated directly (1):
- GCDH (glutaryl-CoA dehydrogenase): involved in, IBA

Further genes annotated to more specific terms (7):
- ACSL6 (acyl-CoA synthetase long-chain family member 6)
- ACAT1 (acetyl-CoA acetyltransferase 1)
- ACSL1 (acyl-CoA synthetase long-chain family member 1)
- ELOVL7 (ELOVL fatty acid elongase 7)
- ELOVL6 (ELOVL fatty acid elongase 6)
- ACSL5 (acyl-CoA synthetase long-chain family member 5)
- ELOVL4 (ELOVL fatty acid elongase 4)

GO term: fatty-acyl-CoA biosynthetic process
The chemical reactions and pathways resulting in the formation of a fatty-acyl-CoA, any derivative of coenzyme A in which the sulfhydryl group is in thiolester linkage with a fatty-acyl group.
Identifier: GO:0046949
Synonyms: fatty acyl CoA biosynthetic process; fatty-acyl-CoA anabolism; fatty-acyl-CoA biosynthesis; fatty-acyl-CoA formation; fatty-acyl-CoA synthesis
Parent terms: is a fatty-acyl-CoA metabolic process; is a acyl-CoA biosynthetic process; is a fatty acid derivative biosynthetic process
Child terms with annotated genes: long-chain fatty-acyl-CoA biosynthetic process (6); propionyl-CoA biosynthetic process (1)
